Organism: Sus scrofa
Source: Gene Ontology annotations
Aspect: biological process
Evidence codes: IEA electronic annotation

Genes annotated directly (1):
- POT1 (protection of telomeres 1): involved in, IEA

GO term: positive regulation of telomeric D-loop disassembly
Any process that activates or increases the frequency, rate or extent of telomeric D-loop disassembly.
Identifier: GO:1905840
Synonyms: up regulation of telomeric D-loop disassembly; up-regulation of telomeric D-loop disassembly; upregulation of telomeric D-loop disassembly
Parent terms: is a positive regulation of telomeric loop disassembly; is a regulation of telomeric D-loop disassembly
Regulates: positively regulates telomeric D-loop disassembly
